Hepatocytes, Liver
Homo sapiens, singleCellBase

Papers: Single cell RNA sequencing of Human liver reveals distinct intrahepatic macrophage populations | Modeling Steatohepatitis in Humans with Pluripotent Stem Cell-Derived Organoids | A Multi-Omics Approach to Liver Diseases:Integration of Single Nuclei Transcriptomics with Proteomics and HiCap Bulk Data in Human Liver | Host-Viral Infection Maps Reveal Signatures of Severe COVID-19 Patients | Single cell transcriptomic architecture and intercellular crosstalk of Human intrahepatic cholangiocarcinoma
Tissue: Liver

Markers, PMID 30348985 (6):
PCK1, HAMP, BCHE, ARG1, ALB, AFP

Markers, PMID 31155493 (4):
- ASGR1 (asialoglycoprotein receptor 1)
- CEBPA (CCAAT enhancer binding protein alpha)
- HNF4A (hepatocyte nuclear factor 4 alpha)
- RBP4 (retinol binding protein 4)

Markers, PMID 32181701 (10):
APOA2, PCK1, G6PC1, PLG, MUP3, C3, F5, ALB, FGL1, FGB

Markers, PMID 32479746 (2):
- ALB (albumin)
- APOA2 (apolipoprotein A2)

Markers, PMID 32505533 (3):
- APOC3 (apolipoprotein C3)
- APOA1 (apolipoprotein A1)
- FABP1 (fatty acid binding protein 1)

Markers, PMID 32976798 (2):
- ALB (albumin)
- KRT8 (keratin 8)
